microRNA set: GO0000050 urea cycle
Species: Homo sapiens
Database: miEAA, miRWalk GO mature

microRNAs (24):
- hsa-miR-16-5p
- hsa-miR-30a-5p
- hsa-miR-1-3p
- hsa-miR-193b-3p
- hsa-miR-423-3p
- hsa-miR-744-5p
- hsa-miR-124-3p
- hsa-miR-26b-5p
- hsa-miR-1226-3p
- hsa-miR-25-3p
- hsa-miR-106b-5p
- hsa-miR-138-5p
- hsa-miR-193a-5p
- hsa-miR-7-5p
- hsa-miR-125b-5p
- hsa-let-7b-5p
- hsa-miR-324-5p
- hsa-let-7f-5p
- hsa-miR-375-3p
- hsa-miR-17-5p
- hsa-miR-421
- hsa-miR-378a-3p
- hsa-miR-92a-3p
- hsa-miR-24-3p
